# MP:0004077 abnormal striatum morphology

Organism: Mus musculus
Source: Enrichr library MGI Mammalian Phenotype 2017
Set type: genes associated with a phenotype

Genes (29):
- Arx (aristaless related homeobox)
- Bdnf (brain derived neurotrophic factor)
- Cdk5r1 (cyclin dependent kinase 5, regulatory subunit 1)
- Ebf1 (early B cell factor 1)
- Foxc1 (forkhead box C1)
- Fuz (fuzzy planar cell polarity protein)
- Fzd3 (frizzled class receptor 3)
- Gba1 (glucosylceramidase beta 1)
- Gpr6 (G protein-coupled receptor 6)
- Hdc (histidine decarboxylase)
- Hsf1 (heat shock factor 1)
- Htt (huntingtin)
- Lig4 (ligase IV, DNA, ATP-dependent)
- Llgl1 (LLGL1 scribble cell polarity complex component)
- Lynx1 (Ly6/neurotoxin 1)
- Manba (mannosidase, beta A, lysosomal)
- Pfn2 (profilin 2)
- Park7 (Parkinson disease (autosomal recessive, early onset) 7)
- Plxnb2 (plexin B2)
- Prickle1 (prickle planar cell polarity protein 1)
- Qki (quaking, KH domain containing RNA binding)
- Rxrg (retinoid X receptor gamma)
- Spp1 (secreted phosphoprotein 1)
- Shank3 (SH3 and multiple ankyrin repeat domains 3)
- Slitrk5 (SLIT and NTRK-like family, member 5)
- Sox1 (SRY (sex determining region Y)-box 1)
- Xrcc6 (X-ray repair cross complementing 6)
- Zdhhc17 (zinc finger, DHHC domain containing 17)
- Zic5 (zinc finger protein of the cerebellum 5)
